# Amnesia, Retrograde

Organism: Homo sapiens
Source: Harmonizome dataset CTD Gene-Disease Associations
Set type: disease
Association: gene-disease associations by manual literature curation
Measurement: association by literature curation

disease cluster belonging to disease group unknown (Genetic Association Database)

Genes (25):
PREP FOS MAPK1 PENK GABRB3 MAPK3 CASP3 CAT NOS2 BAX BCL2 BDNF CREB1 APP EDN1 GABRG2 GRIN2A AKT1 CASP9 GABRA4 GABRA1 ABCB1 SLC22A2 TNF GABRB1

Link: http://ctdbase.org/detail.go?type=disease&acc=MESH:D000648
